GO term: guanine transport
Species: Drosophila melanogaster
Database: Gene Ontology annotations
Description: The directed movement of guanine, 2-amino-6-hydroxypurine, into, out of or within a cell, or between cells, by means of some agent such as a transporter or pore.
Identifier: GO:0015854
Parent terms: is a purine nucleobase transport
Child terms with annotated genes: guanine transmembrane transport (2)
Aspect: biological process
Evidence codes: IMP mutant phenotype

Genes annotated directly (2):
- bw (brown): involved in, IMP PMID:117796
- w (white): involved in, IMP PMID:117796
